Organism: Homo sapiens
Source: Enrichr library Rummagene signatures
Set type: gene sets mined from supplementary tables of open-access papers
Resource: https://rummagene.com/

Labelled up (304):
ABCA1 ACKR3 ADAMDEC1 ADAMTS2 ADCY9 ADGRG1 ADSS1 AEBP1 AGPAT4 AHNAK2 ALDH1L1 ALDH3B1 ALDOC ALOX5AP ANGPTL7 ANKRD55 ANTXR1 ARID1A ARSA ASB11 B4GALT1 B4GALT5 BGN BICRA BNIP3
BRWD3 BTG2 C1QTNF6 C1R C1RL CASP1 CASP12 CASP4 CASP5 CAVIN3 CCDC80 CCDC88A CCNG2 CD109 CD47 CD53 CDH13 CFB CH25H CLEC4E CMYA5 COL17A1 COL1A1 COL4A5 COL6A1
COL6A2 COPZ2 COQ8A CP CPQ CSAD CST3 CTSA CXCL1 CXCL12 CXCL2 CXCL3 CYP7B1 DAB2 DCLK1 DHX58 DTX3L DUSP1 ECM1 EGFLAM EGLN3 EGR2 ENPP2 EVI2A EXT1
F13A1 FBXO44 FCGRT FGF5 FGFR1 FKBP14 FMNL2 FMNL3 FN1 FOS FOXO1 FOXP1 FOXRED2 GBP1 GBP2 GBP3 GDPD2 GEM GJA1 GLIPR2 GLIS3 GLRX GPC1 GPR18 GPRIN3
GRN GSTM2 H1-2 H1-3 HACD4 HDAC5 HLF HNRNPF HP HPR HSD11B1 ID3 IER2 IFI27 IFI27L1 IFI27L2 IFI44 IFIT1 IFIT1B IFIT3 IFITM1 IFITM3 IFNAR2 IGF2 IGSF3
IL13RA1 IL33R IL6 IRF7 IRF9 IRGM ITGA5 ITM2C JUN KCTD15 KLF13 KRT39 LBP LCN2 LGALS3BP LHFPL2 LIPA LMCD1 LTB4R LTBP3 MACROD1 MAFB MAP3K8 MARK1 MASP1
MATN2 MCOLN3 MEX3B MFGE8 MGP MGST2 MICOS10-NBL1 MMP10 MMP11 MMP12 MMP13 MMP14 MMP2 MMP3 MNDA MPPED1 MSR1 MTARC2 MX1 MX2 NBL1 NCF4 NFATC1 NFKBIA NFKBIZ
NNMT NOTCH4 NR4A2 OAS2 OGN OLFM1 OSMR P3H1 P4HA1 PALM PARP3 PBX1 PCOLCE PDE1A PDE2A PDE4B PDGFRB PDGFRL PDP1 PHF11 PIK3CB PIK3IP1 PIK3R1 PINK1 PIP5K1A
PKD1 PLA2G5 PLAT PLD3 PLPP3 PMP22 PNRC1 PROKR1 PRRX1 PRSS8 PTGES PTN PTPN13 PTPRS PXYLP1 PYHIN1 QSOX1 RAB3GAP2 RCAN1 RGS10 RGS2 RGS3 RHOB RIN2 RIPK2
RNASE10 RNF144A RRAGD SAA1 SAA2 SAMD9L SCARA5 SCARB2 SCD SDC3 SDK1 SELENOP SERPINH1 SERTAD4 SFXN3 SH3KBP1 SIRPA SLAMF8 SLC29A1 SLC2A1 SLC41A2 SLC6A2 SLC6A4 SLC7A2 SLPI
SNAI2 SNN SNTA1 SORBS1 SORD SP100 SPARC SPRY3 SPSB1 ST6GAL1 STAT1 STAT3 STC1 STEAP3 STEAP4 STK35 SULF2 TARS2 TCP11L2 TEX101 TGFB2 TGFB3 TLR2 TMEM119 TMEM45A
TNFRSF11B TNXA TNXB TPM4 TRAFD1 TREM2 TRIB2 TRIM34 TSC22D1 TSPAN11 TTYH3 TXNIP ULBP1 ULBP2 ULBP3 USP18 USP41P VASN VGLL4 VWA1 VWA5A WDR82 XDH YPEL2 ZBP1
ZEB1 ZEB2 ZFP36 ZFP36L1

Gene list: PMC6145927-41467 2018 5729 MOESM6 ESM.xlsx-TF Activity Genesets-FRA1 UP
Study: PMC6145927
